Fatty acid biosynthesis
Mus musculus, miEAA, KEGG mature

microRNAs (32):
- mmu-miR-103-3p
- mmu-miR-107-3p
- mmu-miR-15a-5p
- mmu-miR-181a-5p
- mmu-miR-1906
- mmu-miR-1955-3p
- mmu-miR-224-5p
- mmu-miR-24-3p
- mmu-miR-26a-5p
- mmu-miR-298-5p
- mmu-miR-3086-3p
- mmu-miR-331-5p
- mmu-miR-340-5p
- mmu-miR-425-5p
- mmu-miR-466d-5p
- mmu-miR-466f-3p
- mmu-miR-466h-5p
- mmu-miR-466i-5p
- mmu-miR-466j
- mmu-miR-466k
- mmu-miR-466l-5p
- mmu-miR-466m-5p
- mmu-miR-466n-5p
- mmu-miR-466q
- mmu-miR-467f
- mmu-miR-470-5p
- mmu-miR-5098
- mmu-miR-532-3p
- mmu-miR-669c-3p
- mmu-miR-669m-5p
- mmu-miR-709
- mmu-miR-7b-5p
